Organism: Escherichia coli K-12
Source: Gene Ontology annotations
Aspect: biological process
Evidence codes: EXP inferred from experiment; IBA biological aspect of ancestor; IDA direct assay; IEA electronic annotation; IMP mutant phenotype

Genes annotated directly (8):
- dsdX (D-serine transporter): involved in, IEA; IBA
- gntP (fructuronate transporter): acts upstream of or within, IDA PMID:8550444 | involved in, IEA; IBA
- gntT (high-affinity gluconate transporter): acts upstream of or within, IMP PMID:9358057 | involved in, IEA; IBA
- gntU (low-affinity gluconate transporter): acts upstream of or within, EXP PMID:8655507 | involved in, IEA; IBA
- idnT (L-idonate/5-ketogluconate/gluconate transporter): involved in, IEA; IBA
- kdgT (2-dehydro-3-deoxy-D-gluconate:H(+) symporter): acts upstream of or within, IDA PMID:6094479
- ygbN (putative transporter YgbN): involved in, IEA
- yjhF (putative transporter YjhF): involved in, IEA; IBA

GO term: gluconate transmembrane transport
The process in which gluconate is transported across a membrane. Gluconate is the aldonic acid derived from glucose.
Identifier: GO:0035429
Synonyms: gluconate membrane transport
Parent terms: is a carbohydrate transmembrane transport; is a aldonate transmembrane transport
